# protein methyltransferase activity

Organism: Caenorhabditis elegans
Source: Gene Ontology annotations
Aspect: molecular function
Evidence codes: IBA biological aspect of ancestor; IEA electronic annotation

Catalysis of the transfer of a methyl group (CH3-) to a protein.

Genes annotated directly (4):
- homt-1 (Alpha N-terminal protein methyltransferase 1): enables, IEA
- mtq-2 (Methyltransferase HEMK2): enables, IBA
- set-27 (protein-histidine N-methyltransferase): enables, IEA
- vkmt-1 (Protein-lysine methyltransferase vkmt-1): enables, IBA

Further genes annotated to more specific terms (61):
- set-13 (SET domain-containing protein)
- set-1 (Histone-lysine N-methyltransferase set-1;SET domain-containing protein)
- lcmt-1 (Leucine carboxyl methyltransferase 1)
- set-14 (SET domain-containing protein 14)
- set-26 (Histone-lysine N-methyltransferase set-26)
- prmt-9 (PRotein arginine MethylTransferase)
- Y34B4A.7 (Methyltransferase-like protein 13)
- C52B9.8 (Methyltransferase-like protein 13)
- set-25 (Histone-lysine N-methyltransferase set-25)
- met-1 (Histone-lysine N-methyltransferase)
- set-17 (Histone-lysine N-methyltransferase set-17)
- set-32 (SET domain-containing protein)
- metl-13 (Methyltransferase domain-containing protein)
- dot-1.3 (Histone-lysine N-methyltransferase, H3 lysine-79 specific)
- pcm-1 (Protein-L-isoaspartate O-methyltransferase)
- M01E11.1 (Protein-S-isoprenylcysteine O-methyltransferase)
- set-15 (SET domain-containing protein)
- set-4 (Histone-lysine N-methyltransferase Suv4-20)
- dot-1.4 (Histone-lysine N-methyltransferase, H3 lysine-79 specific)
- prmt-7 (Protein arginine N-methyltransferase 7)
- set-9 (Histone-lysine N-methyltransferase set-9)
- set-18 (Histone-lysine N-methyltransferase set-18)
- set-21 (SET domain-containing protein)
- F29B9.1 (Protein-lysine N-methyltransferase CELE_F29B9.1)
- set-19 (SET domain-containing protein)
- set-2 (Histone-lysine N-methyltransferase set-2)
- set-11 (SET domain-containing protein)
- R119.5 (Protein-L-isoaspartate O-methyltransferase domain-containing protein 1)
- set-6 (Histone-lysine N-methyltransferase set-6)
- mes-2 (Histone-lysine N-methyltransferase mes-2)
- metl-18 (protein-histidine N-methyltransferase)
- icmt-1 (Protein-S-isoprenylcysteine O-methyltransferase)
- C17E4.11 (Methyltransferase domain-containing protein)
- met-2 (Histone-lysine N-methyltransferase met-2)
- prmt-5 (Protein arginine N-methyltransferase 5)
- mes-4 (Histone-lysine N-methyltransferase mes-4)
- set-12 (SET domain-containing protein)
- set-30 (MYND-type domain-containing protein)
- metl-9 (DREV methyltransferase)
- set-8 (SET domain-containing protein)
- set-20 (SET domain-containing protein)
- F31D4.2 (Sugar phosphate phosphatase)
- M142.8 (Protein-lysine N-methyltransferase M142.8)
- dot-1.5 (Histone-lysine N-methyltransferase, H3 lysine-79 specific)
- set-23 (putative histone-lysine N-methyltransferase set-23)
- prmt-1 (Protein arginine N-methyltransferase 1)
- set-16 (PHD-type domain-containing protein)
- dot-1.1 (Histone-lysine N-methyltransferase, H3 lysine-79 specific)
- set-29 (SET domain-containing protein)
- agt-1 (Methylated-DNA--protein-cysteine methyltransferase)
- fib-1 (rRNA 2'-O-methyltransferase fibrillarin)
- Y39A1A.21 (ATP synthase subunit C lysine N-methyltransferase)
- lin-59 (putative histone-lysine N-methyltransferase lin-59)
- set-10 (MYND-type domain-containing protein)
- etfm-1 (Electron transfer flavoprotein beta subunit lysine methyltransferase homolog)
- dph-5 (diphthine methyl ester synthase)
- dot-1.2 (Histone-lysine N-methyltransferase, H3 lysine-79 specific)
- R08D7.4 (Complex 1 LYR protein domain-containing protein;Complex1_LYR_dom domain-containing protein)
- F22B7.9 (uncharacterized protein)
- nuaf-7 (Protein arginine methyltransferase NDUFAF7 homolog, mitochondrial)
- D1053.2 (Histone-lysine N-methyltransferase, H3 lysine-79 specific)

Identifier: GO:0008276
Synonyms: protein methylase activity
Parent terms: is a methyltransferase activity; is a catalytic activity, acting on a protein
Child terms with annotated genes: methylated-DNA-[protein]-cysteine S-methyltransferase activity (1); protein-arginine N-methyltransferase activity (6); protein-lysine N-methyltransferase activity (36); protein-L-histidine N-tele-methyltransferase activity (2); protein-glutamine N-methyltransferase activity (2); histone methyltransferase activity (41); protein carboxyl O-methyltransferase activity (6); N-terminal protein N-methyltransferase activity (1); protein-L-histidine N-pros-methyltransferase activity (1); diphthine methyl ester synthase activity (1)
